RAPGEF4 (Homo sapiens): relations recorded in curated interaction databases

RAPGEF4 interacts with ABCC8 (BioGRID) [PMID 14660679]; ATXN1 (IntAct/BioGRID/HPRD) [PMID 16713569, 32814053]; BMERB1 (IntAct/BioGRID) [PMID 24722188, 25416956]; DEF6 (IntAct/BioGRID) [PMID 32296183]; DSCAM (IntAct) [PMID 35914814]; FBXL13 (BioGRID) [PMID 29348145]; HTT (IntAct) [PMID 32814053]; LRRK2 (IntAct/BioGRID) [PMID 29513927]; MAGT1 (IntAct/BioGRID) [PMID 30021884]; MAP1A (HPRD) [PMID 15202935]; METTL3 (IntAct/BioGRID) [PMID 29507755]; PRKN (BioGRID) [PMID 35256949]; PSMD14 (BioGRID) [PMID 30745168]; RADX (BioGRID) [PMID 33961781]; RAP1A (BIND/BioGRID) [PMID 10777494, 15856025]; RAP2A (BioGRID) [PMID 10777494]; RIGI (BioGRID) [PMID 32513696]; RIMS2 (BioGRID/HPRD) [PMID 11598134, 14660679]; RRAS2 (HPRD) [PMID 12384139]; SLC22A7 (IntAct) [PMID 25416956]; SMAD9 (HPRD) [PMID 15231748]; SSB (IntAct) [PMID 32814053]; SWAP70 (IntAct/BioGRID) [PMID 24722188, 32814053]; TRAF2 (IntAct/BioGRID) [PMID 24722188]; TSPOAP1 (BioGRID) [PMID 24722188].
RAPGEF4 interacts with UBE2A (IntAct) [PMID 32814053]; ZC3H11A (IntAct/BioGRID) [PMID 24722188].